GOBP_TENDON_DEVELOPMENT
Mus musculus, MSigDB 2026.2.Mm, GO biological process

tendon development

Exact source: GO:0035989

Members (9):
Col5a1, Mkx, Bmp4, Nr5a2, Scx, Col11a1, Comp, Lrrc32, Gdf7
